Set: immature eye
Species: Danio rerio
Database: FishEnrichr library Phenotype GeneRIF Predicted zscore
Set type: genes predicted for the term from their co-expression with genes already linked to it

Genes (72):
adcyap1b, appa, appb, asic4a, atp6ap2, atp6v1aa, avp, avpr1ab, axin2, bhlhe22, bhlhe40, cacna1ab, cacng2a, camk2g1, camk2n1a, camk2n2b, chd5, chn1, clstn1, cnr1, cplx2a, crhb, diras1a, dmxl2, dpysl3,
draxina, elocb, en2a, eno2, fez1, gabrb2a, galr2b, gas7a, get1, hsp90aa1.2, irx1a, kcnip3b, kidins220b, ldb2a, lmo4b, LOC101883726, lurap1, mapk10, ndrg4, npas4a, npas4l, npy, nsfa, ntrk2b, nxph1,
olfm1a, otx2b, pak1, pcdh1g18, pdcd4b, prkd1, ptmab, rac3b, rxfp1, scube1, sim1a, slc17a7a, smad9, snap25a, synj1, tcf7l2, trim9, vamp2, vat1, zic1, zic2a, zic4
